Organism: Xenopus tropicalis
Source: Alliance of Genome Resources disease annotations
Evidence codes: IEA electronic annotation

Associated genes (1):
- acat1 (acetyl-CoA acetyltransferase 1): implicated via orthology, IEA based on ACAT1 (Hsa)

Disease: beta-ketothiolase deficiency
An amino acid metabolic disorder characterized by inability to process isoleucine and ketones, has symptom recurrent ketoacidotic attacks in infancy marked by vomiting, lethargy, dehydration, and seizures, and has material basis in mutation in the ACAT1 gene of chromosome 11q22.3 responsible for producing the ACAT1 enzyme in mitochondria, which processes isoleucine and ketones.
Identifier: DOID:14723
Synonyms: 2-alpha-methyl-3-hydroxybutyricacidemia; 2-methyl-3-hydroxybutyric acidemia; 2-methyl-3-hydroxybutyricacidemia; 3-alpha-ketothiolase deficiency; 3-Alpha-Ktd Deficiency; 3-Alpha-Oxothiolase Deficiency
Parent terms: is a autosomal recessive disease; is a amino acid metabolic disorder
